PMC5731705-pone.0189664.s004.xlsx-DN Vs control-GO 0005539
Homo sapiens, Enrichr library Rummagene signatures

Study: PMC5731705
Set type: gene sets mined from supplementary tables of open-access papers
Resource: https://rummagene.com/

Labelled down (30):
- ABI3BP (ABI family member 3 binding protein)
- ADAMTS5 (ADAM metallopeptidase with thrombospondin type 1 motif 5)
- AGRN (agrin)
- CCL2 (C-C motif chemokine ligand 2)
- CCL7 (C-C motif chemokine ligand 7)
- CCN2 (cellular communication network factor 2)
- CCN4 (cellular communication network factor 4)
- CLEC3B (C-type lectin domain family 3 member B)
- COL5A3 (collagen type V alpha 3 chain)
- COMP (cartilage oligomeric matrix protein)
- CRISPLD2 (cysteine rich secretory protein LCCL domain containing 2)
- CXCL5 (C-X-C motif chemokine ligand 5)
- CXCL6 (C-X-C motif chemokine ligand 6)
- FMOD (fibromodulin)
- GPNMB (glycoprotein nmb)
- HMMR (hyaluronan mediated motility receptor)
- LAYN (layilin)
- MDK (midkine)
- NRP2 (neuropilin 2)
- PCOLCE2 (procollagen C-endopeptidase enhancer 2)
- PTN (pleiotrophin)
- RSPO3 (R-spondin 3)
- SEMA5A (semaphorin 5A)
- SFRP1 (secreted frizzled related protein 1)
- SLIT3 (slit guidance ligand 3)
- THBS4 (thrombospondin 4)
- TNFAIP6 (TNF alpha induced protein 6)
- TNXA (tenascin XA (pseudogene))
- TNXB (tenascin XB)
- VIT (vitrin)
